Organism: Mus musculus
Source: Gene Ontology annotations
Aspect: biological process
Evidence codes: IDA direct assay; ISO sequence orthology; ISS sequence or structural similarity

Genes annotated directly (3):
- Adgrv1 (adhesion G protein-coupled receptor V1): involved in, IDA PMID:24962568
- Akap5 (A kinase anchor protein 5): involved in, ISS; ISO
- Palm (paralemmin): acts upstream of or within, IDA PMID:16386234

Genes annotated directly: involved in, ISO (5):
- Akap6 (A kinase anchor protein 6)
- Akap9 (A kinase anchor protein 9)
- Gabbr1 (gamma-aminobutyric acid type B receptor subunit 1)
- Hrh3 (histamine receptor H3)
- Npr3 (natriuretic peptide receptor 3)

GO term: negative regulation of adenylate cyclase activity
Any process that stops, prevents, or reduces the frequency, rate or extent of adenylate cyclase activity.
Identifier: GO:0007194
Synonyms: down regulation of adenylate cyclase activity; down-regulation of adenylate cyclase activity; downregulation of adenylate cyclase activity; negative regulation of adenylyl cyclase activity
Parent terms: is a negative regulation of catalytic activity; is a regulation of adenylate cyclase activity
